MP:0002578 impaired ability to fire action potentials
Mus musculus, Enrichr library MGI Mammalian Phenotype 2017

Set type: genes associated with a phenotype

Genes (10):
- Madd (MAP-kinase activating death domain)
- Trpv1 (transient receptor potential cation channel, subfamily V, member 1)
- Oprm1 (opioid receptor, mu 1)
- Cacna1g (calcium channel, voltage-dependent, T type, alpha 1G subunit)
- Etv1 (ets variant 1)
- Kcnma1 (potassium large conductance calcium-activated channel, subfamily M, alpha member 1)
- Scn1a (sodium channel, voltage-gated, type I, alpha)
- Gria4 (glutamate receptor, ionotropic, AMPA4 (alpha 4))
- Scn10a (sodium channel, voltage-gated, type X, alpha)
- Kcna2 (potassium voltage-gated channel, shaker-related subfamily, member 2)
